Gene list: histone H3 acetylation
Species: Homo sapiens
Database: Harmonizome dataset GO Biological Process Annotations 2023
Description: The modification of histone H3 by the addition of an acetyl group. (Gene Ontology, GO_0043966)
Link: http://amigo.geneontology.org/amigo/term/GO_0043966
Set type: biological process
Association: gene-biological process associations from curated gene annotations
Measurement: association by literature curation

Genes (37):
ATXN7, ATXN7L3, DR1, ENY2, KAT14, KAT2A, KAT2B, LDB1, MAP3K7, MBIP, NAA60, POLE3, SF3B3, SF3B5, SGF29, SUPT20H, SUPT3H, SUPT7L, TADA2A, TADA2B, TADA3, TAF10, TAF12, TAF2, TAF4,
TAF5, TAF5L, TAF6, TAF6L, TAF7, TAF9, TMEM98, TRRAP, USP22, WDR5, YEATS2, ZZZ3
